# Cancer of other lymphoid, histiocytic tissue

Organism: Homo sapiens
Source: Enrichr library PheWeb 2019
Set type: genes mapped to variants associated with a trait
Resource: http://pheweb.sph.umich.edu/

Genes (17):
- TOX (thymocyte selection associated high mobility group box)
- PNMA1 (PNMA family member 1)
- BEST3 (bestrophin 3)
- NUDC (nuclear distribution C, dynein complex regulator)
- EPM2A (EPM2A glucan phosphatase, laforin)
- MUC2 (mucin 2, oligomeric mucus/gel-forming)
- ABR (ABR activator of RhoGEF and GTPase)
- VMA21 (vacuolar ATPase assembly factor VMA21)
- CCNI (cyclin I)
- NUDT12 (nudix hydrolase 12)
- CNTNAP2 (contactin associated protein 2)
- TENM2 (teneurin transmembrane protein 2)
- LUZP2 (leucine zipper protein 2)
- BEGAIN (brain enriched guanylate kinase associated)
- CTD-3088G3.8
- SIAH1 (siah E3 ubiquitin protein ligase 1)
- MUC5AC (mucin 5AC, oligomeric mucus/gel-forming)
